Organism: Homo sapiens
Source: ChEA3 tissue library, skin
Content: genes co-expressed with the factor in samples of this tissue

Co-expressed genes (300):
OR51F5P, OR10Z1, NCR2, OR5AR1, OR1A2, OR4N1P, MOS, OR10P1, OR4X1, OR2U1P, OR51T1, OR10H4, OR12D2, OR6Q1, OR13F1, CNGA2, OR4D6, OR10J1, OR4D11, OR3A4P, OR9G4, PRSS3P5, OR10X1, NIP7P1, GDF2,
PRG3, RPL9P33, DEFB125, OR4S1, DNM1P30, RP11-166B2.9, RP11-680G24.7, RP11-958N24.4, AC006070.12, OR2H1, CCDC182, RP11-12P19.2, OR51F1, LGALS16, OR4D8P, DEFB123, OR4N4, OR6K6, SLC16A14P1, MS4A18, OR10J4, OR2G3, OR2T4, OR5L2, OR2J3,
BTBD9, RP11-3L10.2, KCNK18, OR51F2, LRRC52, OR10K1, KRTAP6-3, HTR1E, OR4Q3, RP11-6F2.3, RP11-213N20.1, OR4D5, OR4B1, OR52J3, OR1M1, LCN8, KIF2B, AC112719.1, OR4K14, SLITRK4, OR6K3, MSX1, CYP11B2, OR5D15P, OR10H2,
PADI6, OR51L1, RP11-126M14.1, OR52K2, OR2Z1, EMCN, SCGB1C2, GRAMD2A, OR7E90P, OR4K17, NPNT, IL22RA2, AC010731.6, OR4M1, RP11-234P3.2, OR1L1, TMF1P1, SLC15A1, GPR32P1, KCNJ3, AC009494.3, TMEM225, CD47, RP11-452N17.1, IGHV3OR16-11,
PPBPP1, ARHGEF26, GSTO2, OR56B3P, GPR101, OR9Q2, OR52N2, TRPV5, DEFB129, OR4C49P, MUC22, PCDH9, OR4A17P, APCS, OR2Y1, LIPH, LRIT1, OR14C36, RP11-863N1.4, MARVELD2, BARX2, RPS6KA6, DUSP21, OR2W5, CTB-88F18.2,
OR6K4P, RIC3, OR6P1, PARD6B, UNC5CL, RP11-45D17.1, OR6C74, GRHL2, RP11-767C6.1, OR6V1, IGLVV-66, OR1A1, EMP2, RP11-342M3.2, OR7A10, MTND4P34, IQANK1, TRGV11, AC005357.1, OR8K5, RP11-796L2.1, SPPL2C, SLITRK2, DNMT3A, ACTR3BP1,
KCNJ15, OR10J8P, RP11-87N24.1, OR5M5P, ENDOU, AC109829.1, RAB40B, RP11-95P2.4, RP11-165D20.1, SCN10A, RP11-294C11.3, AKAP4, GOLGA6L2, TAS1R2, OR2T27, MTHFD2P2, UMOD, OR13C8, ADTRP, RP11-740N7.3, OR6S1, NEUROD1, PRSS16, KRTAP19-2, PRKACG,
OR11H6, MARK2P12, RLN3, LRATD1, GOT1L1, ZNRF4, IGLC4, ZCCHC13, RAB2B, OR10A7, CYRIA, POM121L12, OR2V2, OR7E28P, EFNA5, NPS, RP11-89M20.1, OR5C1, HEY2, OR56B1, CTC-360J11.6, OR7G1, CHODL, MS4A2, PRM2,
CEACAM18, CD1E, DAAM1, MRFAP1L1, SCGB1D1, RP11-1033H12.3, NPM1P41, OR4A1P, ZNF302, OR10J3, LCMT2, OR6C4, GRAMD1C, CTD-2194M22.1, OR13D2P, RP11-436P7.1, TRMT112P5, PRRG3, ATP6V0A4, OR4D2, RP1-253B10.2, OR7E159P, SLC22A5, CNNM2, CCDC152,
ATP1B1, C1orf210, PSG2, WBP1LP3, ZNF736P4Y, HCG19P, LRRC34P2, CNTNAP3B, RP11-174C7.1, TAAR2, RTN1, GDPGP1, CYP4F3, NOVA1, KLLN, FAM187B, OR52L1, OR4D7P, OR1S1, CARTPT, FRG2LP, IGHV3-57, RP3-495O10.1, AFMID, GABARAPL2,
CTD-2593A12.2, GTF2IP1, RP1-81D8.4, MTND4LP19, AC009892.5, FGF23, FGF8, GABRP, GS1-214D18.3, TRAV7, OR4D10, PEX11B, SLC34A1, GPLD1, PLEKHA3, ACTRT2, PDGFA, LANCL3, SLC22A3, CTD-3051L14.14, OR4C11, OR5AU1, CDY18P, CD34, CYB5AP5,
CD1A, IGLV11-55, IGLV3-17, HIF3A, ADAM30, GAGE10, NEBL, RP11-402G3.3, ANGPTL5, BLCAP, CENPP, KRTAP27-1, OR52E2, OR51A7, RBMY2WP, GUCY2EP, AL355480.2, RP5-1128N12.2, H3-3A, TAL1, MRPL57P6, CLUHP2, TM2D3, OR5M7P, KL

Transcription factor: DPRX (divergent-paired related homeobox)
